Macromolecular complex (part 2 of 2)
Homo sapiens, Enrichr library Jensen COMPARTMENTS

Set type: proteins located in a subcellular compartment
Resource: http://compartments.jensenlab.org/

Genes, continued:
RPS6KL1, RRM2B, GNAZ, CACNA1E, DMBX1, COL1A1, CAVIN1, BIN1, POLR2J, COPB2, DYNC1I1, PRM2, MYL12A, SLC51A, NCAPG, TIMELESS, PPP1R11, COPZ1, KLHL34, NHLH2, UBE2C, ADAM8, EIF2B1, YEATS4, CHRNA2,
MYH7B, CHD4, PPP1CC, CBFB, PTGS2, SMN2, NLRP1, MPHOSPH6, ZER1, SLC25A5, CD79B, NFATC4, REV3L, GTF3C3, NUP62CL, C9, KIF26B, MCM7, POLR1H, HDAC8, FADD, PRPF31, DNAJC21, RCOR3, SNRNP25,
SND1, CDC20, KCNE5, MSH6, RACGAP1, BRCA1, NUFIP2, CASP9, TAF6, SEC24C, PHC2, MYBL2, TCEA1, MED21, KCNMB1, CHRNB3, B9D1, H2AC17, ZRSR2P1, WAC, PPARGC1A, EIF4A1, SKA2, KCNMA1, DPM2,
RTRAF, PPP2R2D, RPRD1B, GPD1L, TP63, CPS1, NUP35, RPL8, CREG1, IGLL5, GPR119, CIAO3, ELP2, DCTN2, OTOL1, NPHS2, TSC1, G3BP2, GATA6, OGDH, MRPL33, ERCC8, TRIM21, SAA2, KIF17,
FBXO7, NCALD, NCAPD2, SMARCE1, INTS10, GOPC, SRP9, FIP1L1, MPHOSPH8, LOX, STX19, DCAF13, LRRC26, CD40, EMC1, H3C11, NRIP1, COPE, GATA3, SEPTIN12, CCDC86, PITX1, ITGA1, ELP3, PFDN5,
MEF2A, NTRK3, RARG, MYBPC2, TSLIG1, COPS7A, IQGAP1, NOL11, TP53, CTLA4, PDSS2, SF3A2, ICE2, FBF1, SIPA1, WDR12, KIF3B, MYO1F, KIF20B, ELP6, CAPZA3, LUM, NDUFA10, ASB14, BIRC5,
HMGXB4, SEH1L, RNF139, COL10A1, GPR61, APOBEC3F, DDR1, TNNT1, ANKZF1, PDSS1, TDRD9, COX5B, DCP2, CNGB3, ATP1A2, CPEB2, HNRNPA2B1, ING5, SLC51B, INIP, TTYH1, IGFBP3, PEX5L, NCF2, CAPZA2,
RPA1, AKT1S1, POLD4, APOBEC3G, RPS15, RGP1, SHROOM4, RPS3, SDHA, VPS18, SRA1, GTF2F1, CXXC1, GTF2H2, COPB1, WDR59, MT-ND3, STX5, WDR36, MRPL39, TP73, SNAPIN, COPS2, COL24A1, INO80B,
BCL3, SPOUT1, KCNJ14, SNX1, APOBEC3D, GM2A, HPS6, MED22, APAF1, DDX41, INCENP, GTF2A1, FBXL7, VPS25, P2RX1, H2BC1, MTREX, WDR3, MRPL30, DAXX, RRAGD, GABRA3, COG1, BOP1, PMS2,
EPPIN, PASD1, F7, CCNT2, AP3M1, SYNE4, KIF26A, SNX2, FARSA, SRP14, PKD1, A1CF, HNRNPF, RFC3, FHIP1B, MYH6, SRCAP, HYOU1, IMPG2, KBTBD2, GABRA1, MACROH2A1, BRK1, ACTR5, ACTL6A,
CBX1, MYL9, LSM5, GTF2H2C, ATP6V1E1, HAUS3, PIK3R3, NPPB, MYH8, WDR46, DHTKD1, MED18, INTS3, DLG3, RINT1, NCKAP1L, DLAT, SERP1, COL17A1, PIK3CG, MT-ATP6, R3HCC1, KAT7, VAMP3, JPH2,
PSMB8, NRXN1, VAMP5, RAMAC, TAPBP, VPS26A, MEIS1, CTBP2, AP3M2, PHF21A, NCOR2, PTPN6, SRRM2, UBE3A, EIF3M, VCL, ZC3H12A, PRKAR2A, KANSL1L, TCF7, NDUFB8, BAHCC1, COL4A6, ZFPM1, GNG4,
MYL4, NACC2, EIF4EBP1, MYBPH, SCN2A, CNTN2, AP5Z1, LCP1, NUP43, ABCG5, KDM5A, NFATC1, BUD31, KCNT1, TRERF1, CETN2, ZC3H8, ARHGEF7, ITGA11, H2AC14, TOMM40L, GABRR1, POLR1F, GRIN2C, GRM7,
RMND5A, TBL3, RPS25, LAMA1, KCNJ3, RAB3GAP2, ZCCHC17, KBTBD12, IFT74, H3-3B, SYNJ1, RPS27L, L1TD1, VDR, PTAR1, CACNA1I, MRPL18, SELENOS, IL23A, TDRD5, ING4, SGIP1, CNGA3, PARP4, ADAR,
BRPF3, NUP98, CNOT10, VPS29, MAD2L1, IL12A, CARMIL1, IFT172, RPL38, RPL19, EXOSC8, TOP2A, KIF24, CPSF7, NDE1, SNRNP48, EEA1, STX17, SMAD1, SEC24B, MAP7, MLXIPL, HDAC5, ATP6V1C2, ECPAS,
MRPL57, RFX3, COL5A2, SPTB, YY1, C1QTNF7, AGO3, SNTA1, MED30, COMMD1, HLA-B, SFTPA1, CNST, AKAP8L, CEP250, IFT52, VPS26B, COPS5, DDOST, BCS1L, MRPL4, BTBD2, FOS, H1-3, COX7B,
RPL12, CDH1, NOP14, VPS72, TMEM102, COL2A1, NR1H4, GUCY2F, SQSTM1, KMT2C, EXOC1, RXRA, RGS6, NAA16, KCNH1, VPS41, STK4, H2AC12, EXOC4, ELOB, NXF3, PEX11B, RBPMS, KIF5C, VPS53,
EMC8, MED25, GINS1, RPS16, POLR3C, ACTR8, CD2BP2, H2BC17, COX8A, NSMCE2, ANO6, MAT2B, GABPA, TGFBR1, KANSL3, MYO6, MMGT1, SETD3, PSMC4, KLRC2, IFT70A, MCM2, COPS6, ORC4, TCF7L1,
HOXD12, FCN1, LAMTOR5, HBD, POU5F1, KCNA1, BEST3, DYNLT3, ZEB1, MARCO, NOXA1, PPP4C, RPLP2, SEMG1, IMMT, PCBP3, TTC21B, MAGI2, H2AP, TUBGCP4, GMPR, DDX25, NFKBIA, CLPP, KLHL38,
ITGB3BP, CDK5RAP3, CBR4, CHRNE, POLR2B, TRIM32, MRPL1, H2BC18, SCFD1, MTRFR, EIF4B, ANP32E, CTU2, BAZ1A, MAEA, ATXN7, SLITRK5, FBXO17, CPLX2, USP39, NR3C1, KCNJ5, POU3F2, PHF5A, NOB1,
H2AC11, MED4, EEF1A1, KARS1, ABTB2, GJA10, ANAPC1, ITGB3, CD2AP, SDC1, EME1, PRR5, H3C10, GJB2, WDR83, PEX11A, MMS19, PRKAB2, HMGA1, RAPGEF2, HDAC11, MBD2, PABPC1, RAC1, KIF3A,
MYO1G, KMT5C, ACTR1B, NANOS2, TUBG1, H1-5, PLXNA2, APC2, ELANE, DCAF11, RB1CC1, RPS17, NXF2B, C8A, CASP5, FBXW11, EML1, NSMCE4A, STAM, DNAH2, COX4I2, MED15, KIF12, FH, GRPEL2,
MYO18A, HLA-E, MRPS23, ATP6V0C, FANCM, RRS1, ADIPOQ, EPC2, OGT, RILP, ASH2L, JPH3, YAP1, PPWD1, KIF23, PBX3, ALX1, SHPRH, MEAF6, DPF2, RPS4X, HMGN4, ASXL1, NDUFB4, HIF1A,
CBX5, THOC5, ARID1A, MORF4L1, POLR3G, GUCY1A2, APOBEC3H, VAC14, TAF1, TBL1X, CAD, MRPS21, AHR, HENMT1, WDR81, HLA-DMA, PDCD7, SIRT1, MCM10, ACTR3C, PPIE, FANCF, GJD3, KASH5, NRP2,
TESPA1, EZH2, NGDN, ITGA9, RNF14, DNAH6, MEF2C, SMAD9, MXD1, THBS1, PHF12, GRIA3, APOOL, NDUFS7, ZCCHC8, NDUA7, LTF, LAMA5, NAPG, YKT6, SPI1, SCYL1, H1-1, FBXO6, ATXN2L,
ATP6V1G3, BCL10, STX6, MECP2, VPS28, KIF27, PHKA2, LSM11, TOX4, TES, H1-6, GTPBP1, DHX9, KLF4, STT3B, RTCB, SHTN1, EXOSC1, ITGB4, CHD8, ELOA2, EXOC5, SPTSSB, LIN37, GNG2,
TICAM1, ECT2, DNAH10, PTF1A, TBL1XR1, STXBP1, N4BP2L2, WASF2, GDI1, PCGF6, INO80C, SH3PXD2A, PIK3C2G, KCNQ4, H3C6, CHMP2B, PMS1, GJA4, MRPL3, ABT1, LRP5L, AP2M1, POP5, ITGA8, ELOA,
SGCD, SF3B5, ACVR2B, KBTBD3, CD34, MBD4, CRCP, IFT56, SAA4, VWC2, TUBGCP2, PRPSAP2, CLIP1, OS9, SIX1, LRP2, FBXO32, SIAH1, RECQL5, MED12, PFKM, PRKAR1A, GPS1, CHTOP, NR0B1,
CDK12, WDR33, TFPT, PSMD10, GTF2F2, SMG6, TRPV3, CKAP5, HLA-DPA1, GABRA2, PDS5A, NACA, DTNA, CAPRIN1, PIGP, ANKRD1, SPAG5, RNF144A, PDHA1, NKX2-1, KAT2A, HJV, GABRA4, U2AF1, TRAF5,
MYO15A, EFTUD2, GJB3, EIF2S1, H2AC20, ESR1, ITGB6, EIF3A, EXOSC10, FBXO9, CTTN, KIF6, VPS16, HAUS7, VCAM1, GJB1, WASHC2C, NSUN3, PSME1, ZAP70, KCTD10, ATP6V1B2, SDHC, FGB, TRAPPC1,
ZNF703, CIAO1, GSPT2, CCP110, PIGV, UBR1, BOD1L2, GABRB1, MYO5B, STRA6, EIF4G1, ITGAD, HADHA, EMILIN2, TRIM5, KCNA5, DCAF8, POLR3F, RPL7A, AURKC, H4C7, ATP5PB, TRAPPC3L, SASH1, DNHD1,
EEF1B2, BTBD1, H3C4, CLTA, FAS, BLOC1S4, MRPL48, SNRNP200, SCN10A, SUCLG2, ISY1-RAB43, H2AZ2, CACNA2D1, TRADD, CASP1, EIF3L, HINT1, KIF5A, ERCC6, MTG1, LIN7C, SREBF2, FRG1, KCNC3, FLT4,
DYNLT2, LAMA3, CD8A, PATJ, GUCY2D, IFT46, ATP2A2, ATP6AP1L, KCNK4, POLR2M, ANG, TSLIG2, NDUFC1, FTH1, COL6A5, HLA-A, ARK2C, APOC3, RRAGB, CCND3, AHSP, ATP6V0A2, TGS1, SPTLC2, NFYC,
LSM7, SCNN1A, DVL1, MSH3, MYO1E, CD8B, USH2A, ARFGEF1, COXFA4L3, IMP3, TSLIG3C, CDK4, BOD1, JAZF1, TMSB4Y, CCNL2, NDUFA7, FXYD2, EBNA1BP2, H2BC26, PIWIL1, NFRKB, AGO2, DAD1, CDK13,
NAPB, OOEP, SPOPL, RFTN1, PIK3R2, IMMP2L, TRIM71, SNRPD3, ITGB1, MRPS25, NR3C2, POLR2C, CANX, H1-10, SOX14, RPS2, GATA2, ACTR2, H4C6, TLR2, ORC1, SNAP29, FXR2, PLXNB1, ATG14,
MED7, TRAPPC8, BCR, GCM1, CUL7, KXD1, SCNN1G, WDR74, KCNAB2, PKNOX1, GJE1, MAEL, EIF4A2, DMAP1, PRCC, CC2D2A, TADA1, TCTN2, SHOC2, UBR2, BEND3, TDRD1, COL5A3, PEX19, EIF3E,
HFE, ATP2B4, TIMM21, RAD51C, H2BC6, CDKN2D, RNPC3, COX15, EDC4, CCT2, MTERF4, MRPS16, BRD8, CORO1A, WASHC2A, DTL, UTP6, COL6A3, SACM1L, UTP14A, H3C15, MRPS18C, CATSPERB, EEF1A2, SCNN1B,
NDUFB10, CD3E, COL7A1, MYL12B, IMMP1L, H1-7, AIP, PALS1, ANAPC11, TMSB10, MYBBP1A, TBL1Y, NDUFA11, KNTC1, PLCB3, MED1, APOA1, ATP6V1H, ATP5F1B, WFS1, OBSL1, CACNG3, TAF1C, SNX17, GINS2,
KCNN4, PMPCB, MYO1C, EIF4E3, MT3, PYURF, FBXL19, PIH1D2, TADA2A, RYR3, TFRC, PRPF6, CATSPERE, GLRA2, NLRP3, MT-ND1, TAF1D, PLK2, P4HB, SNU13, TMEM17, GABRB3, CSF1, THOC2, BRCC3,
PRKCI, PSMB10, H2BC12, USP14, GTF2H3, MGA, TCP1, TSR1, IGF1, NELFE, GLRB, ACTG2, SNTG2, CATSPER4, CLOCK, ANKRD17, ASZ1, NCOA1, AKAP17A, CLIC5, EPAS1, RAD9B, MRPL44, SEC61B, VPS51,
CPSF4, SMARCC2, TINF2, DHX35, DFFB, PLXNC1, MYL5, DNAJC3, AKAP4, ARNT, FAM21D, AP1S2, INSIG1, PPP3R1, UQCRB, NFKB2, EAF1, DYNLL2, PSMA3, ZFHX3, PPM1F, MYCN, HSPA8, TBX15, IFT20,
LSM6, GTF2H5, PLXNA3, KIF2B, VDAC1, MRPL43, ESCO1, AKIRIN2, HAUS8, NUP155, EPPIN-WFDC6, SRFBP1, CWC27, TNNC2, WDR43, CNOT1, GOSR1, KRTCAP2, FAF1, ZDHHC9, GEMIN5, SOX2, PIK3C3, FAAP20, YTHDF2,
DLX5, MRPS15, KCNK1, AP2S1, COL12A1, EXOSC6, CDKN1B, SNRPD1, SP3, INO80E, E2F6, KCTD16, SPC25, CFLAR, NECAP1, SERPINB6, KCNE3, RBCK1, HBG2, ARCN1, PDZD7, KCND2, KMT2D, THOC6, NIPBL,
PFKFB1, RPL36AL, ADRB3, PPP4R4, RPS21, DROSHA, KLHL7, PIGU, AIF1L, GRSF1, DPF3, H2AC21, KLHL33, H2AC7, POLR3H, TNNI3, TRMT61A, ATP6V1F, UBQLN1, POP4, POLR2H, ERCC3, MCUB, HNRNPAB, NCBP2L,
NCAPD3, GRIK2, CACNG1, RC3H1, SEL1L, SSBP3, FOXF2, PTPN11, CDC27, ADRA2A, PSMC3, PAM16, ATP5PF, CAPZA1, IL13RA1, ZC3H12D, SEC31B, SCRT2, SF3A3, MRPS26, GNAI3, STAM2, ZW10, SRF, STRAP,
HNRNPR, BABAM1, MRPL34, CACNG5, ENO3, USP34, ANO2, RBMXL2, DNTT, PPP2R5B, DDX6, DLG1, SLX4, CHMP1B, PSMA6, RCOR1, FBH1, IRF4, CPT1C, TPM4, SUPT6H, PPP2R2C, SMAD7, POU4F1, LMO4,
KIF16B, TAP2, KLHL41, TAF13, CHAMP1, SF3B2, FTL, ABAT, GHR, HNRNPUL1, ATP6V1E2, KIFC3, CETP, GJC3, NUP85, IL6ST, HNRNPDL, GDF11, APOC2, CNTNAP1, ATP4B, SKAP1, ACTR1A, COA1, GNG8,
SUPT7L, SCN8A, MPPH, NDUFA1, GEMIN7, RPA2, RAD51B, DNAH17, PVALB, SET, PBX1, H3C1, PAXX, CAV1, GABRB2, KLHL3, GLRA1, PEA15, HLA-DOA, RPS10, EPS15, KLHL8, KIF9, NDUFS3, PWP2,
NDUFS2, DHX29, JARID2, PDLIM1, KMT2E, DNMT1, CACNG4, GABRG3, XRCC4, EMID1, NDUFB7, CTHRC1, CTC1, SMC1A, WASH6P, EXOSC9, DDX4, GCN1, POLR3A, SYNRG, PRKAR1B, PLRG1, CCNB1, YWHAE, RNF217,
PSMB2, RFC4, EEFSEC, FANCB, MYF6, FBXO2, WASH4P, PCM1, MIB2, SINHCAF, RET, CENPK, NDEL1, MYL6, KIF7, PHOX2B, IL12RB1, DCPS, SEC22C, GABRA6, RABGAP1, MTPN, SWI5, RAD51D, CUL9,
SNRNP40, IFT57, MED6, PLXNA4, NSMCE3, RPL31, ELOC, HPR, RRP8, PATL1, RNPS1, KIF15, CHTF8, EIF3G, ASB15, SYK, KCNC1, MT-CYB, CDC37, CCNE2, NOTCH2, CEBPA, GOLGA3, MRPL27, COL22A1,
KIF20A, H4C5, MYO1D, CUL4B, ORC6, MRPS9, CCAR2, RGS20, INTS5, PPP3CA, UBE2A, SPC24, DIS3, KRT19, AAMP, RRP9, AP4B1, MYL1, KIF13B, SF3B3, DNAH5, SHARPIN, HP1BP3, URI1, APOE,
ATXN7L3, KCNK2, HAT1, PRPF40B, CSNK2A1, DNAAF2, ASCL4, POLR2L, NPR2, STX7, ARPC4, KCNG4, USF1, KIF5B, CAMK2D, SMAD6, IKBKB, H3C12, USP51, ROCK2, CHCHD3, CATSPER2, VDAC3, MRPL32, TEAD2,
DCUN1D1, HNF1A, CD14, DIS3L, NHP2, FERMT2, UPF3B, MAGOHB, DBT, BLOC1S6, SNRNP27, DYNLRB1, H3C2, KLHDC7A, RIPK3, CDCA5, SH3PXD2B, PYCARD, RRP1B, PIK3R4, METTL3, RARA, GJB5, BCAS4, CHRNA6,
NDC80, MTG2, NDUFAF1, THRB, ATF4, MBNL1, PRPF40A, APH1B, FBXO24, EMC2, H2AB1, VAMP1, HLA-G, SALL1, CPSF4L, CNTNAP2, AXIN1, MRPL11, RAD51AP1, TRAF2, H2AB3, LARP6, NUCKS1, AP4M1, DCAF6,
C1QL3, TIMM50, MBD3, PON1, UVRAG, UBA2, GSN, ADGRV1, PPP2R5D, KSR1, KIF1C, MED13, TAS1R2, MRPL42, XPC, RBPJL, C1QA, TMSB15B, SNRPD2, DYNC2LI1, LEPR, CASP8, PIWIL4, CCT4, KCNG1,
KLHL23, CNOT2, ATP6V1C1, BMS1, SMARCD1, DKC1, DLST, DYNC1I2, VHL, DCAF4, HIRA, RBBP7, KCNS3, CATSPERG, AP5B1, RPS8, CRBN, SCN9A, DCAF12, MVP, PLXNA1, SAP18, MSL1, UBE2V1, GNAT3,
ORMDL2, NONO, DNAH1, PARK7, SIRT7, KCNB1, CDX2, H2AC16, TAF4, APOO, SAMD4B, BLOC1S3, MRPL23, SNAPC1, SOX8, NEUROD1, RPSA, C8G, INSR, ZFP36L1, COL4A4, SNTB1, RGS4, PRIM1, TGFBRAP1,
NAA11, MT-ND4L, PPP4R3B, PNRC2, BCAS3, ITGAM, ID2, HLA-DQA2, PRDM16, GAR1, VPS33A, HUS1, C1QL4, SRPRA, TNK2, HP, CUL3, SKOR1, PRR5L, PIGY, SATB1, RNF11, SCN1A, COLEC10, MOV10,
PKN2, NDUFAB1, RRP15, COL20A1, SAA1, KCTD17, EIF4E2, RRP36, KEAP1, AJUBA, TBC1D5, ANAPC13, FBXW5, PXMP2, RPL10A, BRMS1L, EIF4G2, MRPL24, TIMM17B, WIPI2, KLHL42, ESS2, MNAT1, PSMB1, YWHAQ,
GSPT1, LEF1, ABCB6, S100A1, KAT5, ERCC2, GNGT2, SYNE3, RPL26, SMC1B, PHF2, TSLIG3B, SPCS2, MCCC1, KLHDC7B, PCNA, CENPO, GEMIN4, BECN1, INTS12, ARNT2, CCNA2, CNEP1R1, GRID2, DYDC2,
RPL23A, GABRE, INTS1, MYL6B, RAD23A, RNH1, FUS, SENP3, GINS4, ITGB2, COL8A2, MAGED1, MSI1, RPS26, PTPRA, CNOT3, TOB1, HNRNPA1L2, PPAN, EPC1, GAN, SRP19, WDR77, LAS1L, APOA4,
DCAF7, RPL17, SUMO1, GTF2A1L, NT5DC3, GATB, NDUFV1, MAGOH, TADA2B, SPCS3, CTNNA1, BRAP, KIF2C, SKI, RNF4, VRK2, JMJD1C, CLIC3, TENT2, MRPS27, ASPH, MUS81, CUL2, RUNX3, KCNQ2,
CHMP4B, ADCYAP1R1, HNRNPA1, RAB3A, APOB, SREBF1, TCF7L2, RPRD2, IFT54, RNF40, LPA, WNT2, ABCG8, GSTP1, EPS15L1, EGF, TEP1, TNP2, CAVIN3, LIG3, IFNLR1, NOTCH3, STXBP5L, UBE3C, CRTAP,
NSFL1C, ENO4, NAA10, H2BC13, KLC2, EIF2B4, WRAP53, DAP3, LEO1, RNF19A, CDK5, HAND2, FERMT1, SOST, H2BC11, SON, PALLD, EYA3, GFI1, ZPBP2, POU3F1, WBP2, GPR37L1, NRDE2, ZC3H3,
PIGC, TCF4, BBS4, NR0B2, H4C13, ATP6V0E2, IVNS1ABP, CTNNB1, PBX2, NDUFB5, TEFM, RPP40, RPF1, POLR1B, H4C16, SAP130, H4C2, MYL3, GNG12, SIRT6, BUB1, CENPI, DNAJC10, EMC10, PPP3CB,
VPS39, CHRNA4, MYO1B, KDM3B, BCAS2, ATP5MJ, VBP1, H1-2, BEST1, SRP68, UQCRFS1, SUPV3L1, CREBBP, USP22, TLE6, MLST8, PCGF2, GPR62, CACNB3, TSEN34, RPLP1, APOF, TTN, PINK1, CDKN2A,
HMGN3, DHX16, COL9A1, DCTN5, TXNL4B, PFDN1, FBXL5, SNRPA1, ATRX, PCF11, BTBD18, COG2, CACNA1B, EML2, RPL23, SERPINA5, RPS12, HNRNPH1, INA, ZNRF2, ZCRB1, HM13, DNAH7, ILF3, ACTA2,
MPP7, FNTA, ZNF622, GET4, HYAL2, PRMT5, METTL14, INO80, BCKDHA, TOMM20L, NOC4L, FBXL12, NAT9, MRPL52, TRAPPC12, KLHL20, ANXA1, MRPS31, HDAC9, MRPS18A, NCF1, INSRR, POGZ, ADRB2, DCTN1,
MKRN3, MYO5A, ZNF224, PGM5, CBX2, SEC24A, RPL18, TAF1A, ACIN1, SUGP1, GNAT1, ANAPC2, CDK6, NEDD4, H1-0, KAT6A, EXOSC7, GADD45GIP1, ABCC8, PLXNB3, SMARCA1, COL14A1, UQCRQ, SMAD2, TTC21A,
ATP5MG, SMARCB1, SMNDC1, MYL7, AP1S1, PUM1, SESN3, SEM1, BAG6, TDRD12, GPATCH11, C1QB, KHDRBS1, SSX2IP, KAT14, TAS1R3, CFAP263, VIPR1, CCT8, SLU7, MCCC2, VAMP2, KIF2A, EZH1, DAZL,
MED31, PPIB, ITGA6, ACTB, FOXD3, SUZ12, RPA3, FBXO4, POLA2, RRM1, FSCN3, GPR101, OTULIN, RPS3A, KAT6B, MZT2A, SWSAP1, MYO1A, DEPDC5, DTNBP1, CEP164, WDR93, SMN1, KLHL21, PHKB,
PPP5C, CPEB3, SCIN, ARHGEF2, ITGA10, RPP21, NIP7, DCUN1D2, PFDN2, AP1S3, RPL35, DERL1, NLRP5, KIF14, COL9A2, LIN9, CNIH3, GJA1, RGS9, SMARCAD1, RPH3A, POLE3, TRAF3, UQCRC2, PSEN2,
NCAPH, SRRM1, TRAPPC3, NOS1, GEMIN8, TNNC1, SCN11A, MAPK1, TAF8, DDX3Y, GLRA4, AP1G2, NSA2, GNAI1, TTR, FBXO21, EDC3, GJA9, CAPZB, AP3B1, CENPN, SEC24D, RTF1, CYBB, SMC3,
SMDT1, RBM17, POLR1D, DYRK2, RPAP2, NDUFV3, HNRNPK, CENPS, TAF3, SGO1, GPIHBP1, ATF1, CTDNEP1, MRPL53, GTF3C5, ATP1B1, MAGT1, CENPE, DYNC1H1, SETD1B, WWC1, CACNA1D, POLR2A, MAP3K5, AP2A1,
WNT3A, HR, KCNU1, RAD21L1, CCDC8, RSL1D1, RCHY1, HBZ, PFDN6, ITGA4, SAP30L, FCN3, LSM1, KLHL27, SGCB, KLHL14, RGS7, TBPL1, MCOLN1, SCN7A, IL12B, HEY2, RIC1, IKBKG, MYO10,
MT-ATP8, NDUFS8, C1QTNF6, ANAPC15, RANBP2, SCN3B, SPTLC1, EXD1, TMED7, IGFALS, EIF4E1B, CD247, MRPS33, PPP1R15B, EIF4H, EIF2AK4, BEX1, PAX6, HSPD1, ATF3, NCBP2, DDX11, MAML1, FSCN1, PLEKHA2,
SLC11A2, DHX15, RPL3L, IFT88, USP47, EIF3K, DDX5, SUPT16H, TTI1, ERN1, SHANK1, NOXO1, MED12L, PUM2, SMURF2, GCSH, SMC4, ABTB1, VPS52, DCP1B, INSM1, MLLT1, DDX39B, NPR1, SMG7,
PPP2R2A, VTN, HMGN2, KCNA2, MYO3A, KCNC4, KLHL13, PEX2, LMO7, MYH9, CBX4, KRIT1, GNA14, SNTG1, CHRNA7, RPS15A, NEK10, SS18, ATP5PO, MAD1L1, DENR, SNAP47, SORL1, ATP5F1D, UBE2J2,
SNW1, CBX8, GNGT1, HNRNPM, LSR, RBM5, CPEB4, NLRC4, SKIC8, DDB1, IFT27, PPP1R2, CALR, CACNB2, SKP2, BBS7, PNPT1, BUB3, PSMC1, FBXL15, HOOK1, MED26, PRPF8, CLIC2, RPS14,
ENC1, TAF9B, RFC5, LAMTOR1, RLIM, MID1, RNASEH2A, CLDN17, TSLIG3A, VAMP7, MAP1A, UBE2N, ITGAV, CTBP1, PABPC4, HNRNPL, SCN4A, APBB1IP, KCNC2, KLHL32, TIMM10, CHD3, PYDC1, RPL22L1, ASF1A,
COG3, TMSB15A, NOX4, SFTPA2, MYO15B, CDK8, COG7, TERB1, BBS1, USP33, CDK7, CLTCL1, CDC16, RP1, KLC4, TBP, EIF3J, LBX1, MVB12A, H4C11, LHX1, FOXP3, XAB2, SART1, PAGR1,
PQBP1, GNG3, ASB4, H2AC6, PSMA2, MAPK6, COL9A3, GATA5, ADD2, CD3G, NLGN1, SIN3A, IRAK1, PIK3R5, CAPG, KDM3A, MT-CO2, CHRND, SUMO3, GABRG1, CISD2, RNF31, DYNC1LI2, XRCC6, CHM,
RBP4, RPS27, CR2, SOX17, CARM1, CHRNA9, HAUS2, FLT1, SMC2, NUP205, GEMIN6, HIC1, SECISBP2L, TGFBR3, MCRIP2, PAN3, PLN, WASHC4, MED19, ATP5MGL, DHX32, RBMX2, UBAP1, CACNA2D4, AP2B1,
POLR1C, IL23R, PRKACB, HAND1, MYH1, MYOM2, PIK3R1, TLR6, SUPT4H1, AP2A2, BACH1, MAPKAP1, RPL37, PIGT, ANAPC16, TDRD6, UTP11, HLCS, BABAM2, FN1, SYNCRIP, TDRD7, DSN1, MED23, PDS5B,
H2BW2, RPS24, RNF113B, PRKDC, ZNF326, GPR160, RPN2, CXADR, CCND2, ABI2, MBL2, STK38, MSL2, PAF1, RPL5, DNAI2, CHCHD1, PIH1D1, DNM1, SVIL, ORC2, H2AC18, PSME2, MT-ND2, KCNJ4,
UHRF2, PTH1R, APBB1, TRIM54, IFT70B, KLRD1, TFDP2, WWP2, UBXN1, NOP10, SFR1, METTL17, STAU1, MYH4, P2RX3, ASCL1, TIA1, GPN3, CECR2, NR6A1, MBD1, PTBP2, PHC3, NDUFA2, GNAS,
ELOF1, UTP20, HGS, CYCS, COPS8, GSC, GTF2E1, STUB1, SDF2L1, CACNA1A, TRDN, IL6R, PRKAG1, RNF2, SCN2B, HOXB13, ATP1B3, DNAH11, RBM25, PIK3C2A, GNA13, MAP3K7, CENPF, EPRS1, ITGA5,
RPL14, ZNF335, MIXL1, GCLC, EXOC7, ESPN, HOOK3, SNX4, KANSL1, CHRNG, C1QL1, TOLLIP, GATC, PEX11G, ATP5F1E, MYO5C, NHEJ1, GLI3, ALK, EIF4A3, SRP72, KNSTRN, DYNC1LI1, ATF5, KLC1,
ZNHIT1, HTRA2, AMFR, KCND3, TDRKH, COPA, GABRR3, RPS19, PPM1E, TERF2IP, ORC5, HAUS5, GMPR2, CACNG6, ARPC5L, UTP25, CACNA1S, MRPS17, NPLOC4
